Gene set: MP_ABNORMAL_OPTIC_NERVE_MORPHOLOGY
Species: Mus musculus
Database: MSigDB 2026.2.Mm, Mammalian Phenotype Ontology
Description: any structural anomaly of the second cranial nerve which is responsible for conveying visual information from the retina to the brain; it extends from the retina to the optic chiasma where part of its fibers become the optic tract and cross to the opposite side and pass to the geniculate bodies
Exact source: MP:0001330

Members (195):
Rxfp2, Pax6, Prdm5, Gpx7, Nbas, Fhip2a, Tfap2b, Ndufs4, Nos1ap, Gulo, Inhbb, Col18a1, Slx4, Cluh, Fam161a, Ehbp1l1, Opa1, Rxra, Gucy1a1, Fbn2, Gdf11, Scyl1, Nsun2, Cant1, Six6,
Egln3, Phldb2, Brd2, Gtf2ird1, Sh3pxd2b, Krit1, Gpr143, Taco1, Rab18, Slc7a11, Mcoln1, Ephb1, Bnip3, Ipo8, Gnpat, Nav2, Dnm1l, Mab21l1, Arl2bp, Mmp14, Otx2, Tfb1m, Stoml1, Hmcn1, Tdrd7,
Psph, Ahsa1, Pepd, Slc17a5, Zfp503, Aifm1, Sod2, Fezf2, Lmx1b, Stx5a, Prepl, Ssr2, Gt(ROSA)26Sor, Sra1, Lmna, Clcn7, Slc1a3, mt-Nd6, Tmeff2, Atp8a2, Fyn, Ism1, Rab3gap2, Dbnl, Vsx2,
Zbtb16, Dcc, Pou4f2, Elp1, Mettl23, Sptbn4, Nr2e1, Scrib, Plp1, Tkfc, Egr1, Mapkapk2, H13, Atoh7, Zfp329, Mapk8ip3, Kif14, Ntrk2, Bmpr1b, Atg9b, Angptl4, Rbm20, Slc4a3, Fkrp, Rundc1,
Mterf4, Col4a1, Slc1a1, B9d2, Nr1h2, Timp4, Rcc2, Cisd2, Hcls1, Ppfia2, Smoc1, Mettl5, Bcl2, Plekhm1, Ccdc14, Rph3a, Opa3, Sh3rf1, Nkx6-2, Rax, Fa2h, Spin1, Tube1, Sesn1, Pcif1,
Zfp69, Pomgnt1, Zfp930, Gdf6, Ank2, Cnot6l, Prss56, Nxn, Slc25a46, Gap43, Crbn, Pitx2, Rpl24, Tbcel, Tmem107, Mitf, Mybphl, Trp53, Sox2, Mal, Nub1, Pde6b, Tfam, Rnps1, Rabgap1,
Cacna1f, Rybp, Etfb, Pxdn, Morc2a, Dpp3, Ccdc25, Col1a2, Pard3, Syt8, Slc29a4, Colgalt2, Prkab1, Foxf2, Sptlc3, Ints15, Sptssb, Ginm1, Gli3, Sec14l4, Aif1, Ccdc34, Nmnat2, Pax2, Bbs4,
Bmp4, Dnase1l2, Foxd2, Scn1b, Rpgrip1l, Barhl2, Ap1g1, Dsc3, Vax1, Arvcf, Bach2, Fgf13, Lpp, Olfm2, Plxna4, Eif3f, Adamts3, Vax2, Cidec, Smg9
